AGAP2 (Homo sapiens): relations recorded in curated interaction databases

AGAP2 interacts with AKT1 (BioGRID) [PMID 22450747]; ARF1 (BioGRID) [PMID 22453919]; BTG3 (IntAct) [PMID 35914814]; CDC42 (BioGRID) [PMID 22453919]; CDK4 (BioGRID) [PMID 30833542]; EPB41L1 (BioGRID/HPRD) [PMID 11136977]; GRIA2 (BioGRID) [PMID 21847098]; GRIP1 (BioGRID) [PMID 21847098]; HOMER1 (BioGRID/HPRD) [PMID 14528310]; HOMER2 (HPRD) [PMID 14528310]; INSR (IntAct) [PMID 21720388]; KRT17 (IntAct/BioGRID) [PMID 30021884]; MCC (BioGRID) [PMID 33961781]; MPRIP (BioGRID) [PMID 20368287]; NF2 (BioGRID) [PMID 17891137]; PIK3R1 (BioGRID/HPRD) [PMID 11136977]; PLCG1 (HPRD) [PMID 11823862]; PRKAA1 (BioGRID) [PMID 30833542]; RAC1 (BioGRID) [PMID 22453919]; RAC2 (BioGRID) [PMID 22453919]; RHOA (BioGRID) [PMID 22453919]; STAT5A (IntAct) [PMID 20075866]; YWHAB (BioGRID) [PMID 30833542].